BL4488 (KDM5C)
Homo sapiens, Harmonizome dataset NURSA Protein Complexes

Set type: protein complex
Association: protein-protein complex associations by identification of protein in complex recovered using IP-MS
Measurement: protein complex by immuno-precipitation followed by mass spectrometry

Genes (217):
ACOX1 ACTB ACTC1 ACTL6A ADNP AIMP2 ANLN AP1S1 AP3S1 API5 ARFGAP3 ARHGEF2 ARID2 ASH2L ATXN2 C4B CCT5 CCT6A CCT7 CCT8 CDC42EP4 CHD4 CLASP2 CNOT1 COPZ1
CPSF1 CSNK2A1 CSTA DCD DDX17 DDX19A DDX39A DDX3Y DDX46 DDX5 DDX50 DDX52 DHX9 DIDO1 DNM2 DSG1 DSP DYNC1H1 EEF1A1 EEF1A2 EIF4A1 EIF4A2 EIF4A3 EIF4G1 ELAVL1
EP400 EPRS1 EXOSC2 FASN FIP1L1 G3BP1 GATAD2A GCN1 GTF2I GTF2IRD1 GTF3C4 GTF3C5 GTSE1 HDAC1 HDAC2 HK1 HNRNPA1 HNRNPC HNRNPK HNRNPLL HNRNPM HNRNPU HRNR HSP90AA1 HSP90AB1
HSPA1B HSPA1L HSPA5 HSPA6 HSPA8 HSPB1 HSPD1 ILF2 ILF3 INTS1 INTS14 INTS4 INTS6 IQGAP1 IRX4 KCTD3 KDM1A KDM5C KIF23 KIFC1 KPNA1 KPNA6 L3MBTL2 LMNA LSM12
MAD1L1 MAGED2 MAP2K1 MAP2K2 MATR3 MCRIP2 MDC1 MGA MKI67 MSH2 MSH6 MTA1 MTA2 NACC1 NCOR1 NDRG1 NIBAN2 NPM1 NTPCR NUMA1 NUP153 PABPC1 PABPC4 PARP1 PCBP1
PCBP2 PFKP PHGDH PIAS2 PKD1 PNO1 PPP1CC PPP1R10 PRKDC PRRC2C PSMC6 PTBP1 PUF60 RACGAP1 RANBP2 RANGAP1 RARS1 RASGRF1 RAVER1 RBM14 RBM25 RBM39 RCOR1 RFC1 RFC2
RFC3 RFC4 RFC5 RIF1 RNF2 RPL11 RPL19 RPL21 RPL6 RPL7A RPL8 RPL9 RPLP0 RPRD2 RPS27A RPS3 RPS4X RPS7 RRM2 RUVBL1 SCAF4 SEC16A SEPTIN2 SEPTIN9 SF3B3
SHKBP1 SMARCA4 SMARCA5 SMARCC2 SMARCD3 SP1 SRP14 STAT3 SYMPK TAF10 TARDBP TCOF1 TCP1 TFG TK1 TOP2A TOP2B TOX3 TRA2B TRIP13 TRRAP TSPYL1 TSPYL2 TUBA1B TUBA3E
TUBB TUBB4B U2AF1 U2AF2 VIM WDR5 WDR82 YAF2 YBX1 ZFAT ZFP91 ZMYND8 ZNF143 ZNF148 ZNF532 ZNF592 ZNF687
